Organism: Homo sapiens
Source: ChEA3 tissue library, ovary
Content: genes co-expressed with the factor in samples of this tissue

Co-expressed genes (300):
ZNF420 ZNF571 SCOC LACTB2 GALK2 LMBRD1 MGST2 PGGT1B NCK1 PEX2 LIPK PAN3 LNX1 FABP3 ETFRF1 PLAAT2 ZNF569 ZNF529 COPS2 RNF13 FRMD4B ING3 DCUN1D1 FXYD4 UBA3
KLHL28 CD69 UBXN2B ERGIC2 CPB1 AGR3 MED21 DTWD1 COMMD10 ARL6IP5 SRFBP1 ZNF260 ZNF430 NDUFC1 ARMC8 IFT74 ZNF570 B3GNT7 MRPL13 ATP6V1G1 NAALADL2 GDAP2 SCEL ZBTB43 ZNF701
RFPL4AP6 MRPL50 RAB33B PKM KLHL31 ZNF184 IFI27 MAGEA9B COX7A1 DYNLT1 APOBEC3A IMMP2L IRAG2 TBPL1 FCHO2 ZNF30 ZNF845 APOOL DENND1B C6orf62 MYNN PSME2 CARF FAM204A PLSCR1
TMEM144 STAU2 ALG6 INTS13 COMMD2 ZNF468 BROX ELMOD2 B2M YPEL5 SPCS1 TVP23B H3-3B ELF2 AP5M1 FBXO3 STXBP3 STATH C19orf33 EMC2 PARD6B RPL7P46 NDUFA5 CEP70 MRPL42P4
TMEM67 PCNP RP11-318G8.2 CXADR ATF6 MRPS35 STX17 RAB2B MAP3K8 WDR48 TMEM50B FGFR1OP2 TBCCD1 NDUFAF5 UPK1B SKP1 MRPL42 PEX13 HBP1 NXF2 CAPZA1 ANKRA2 IQCK TRAF6 DERA
CCL20 NME5 TMEM256P2 NCOA7 RP11-681L4.2 MYO3B FAM133B FASTKD2 TAX1BP1 PEX3 TMEM209 OMA1 PPP2R5C KRABD5 SDHAF3 ZDHHC13 RP11-288G3.4 CALM2 UFL1 ACVR2A TTC8 HMGN2P4 LIN7C GPBP1 ZNF148
ARFIP1 CGRRF1 RRAGB CBLL1 ZNF28 SLC30A7 CTC-454I21.3 ZNF493 RO60 HIGD1A SLX4IP TMEM184C CA13 MAGEA9 LRRC1 SYNJ2BP RUFY2 RABL3 ELF1 DRAM2 TRAPPC13 DYRK4 RP11-16E23.4 ZNF267 SLC35A1
NEK11 DAAM1 ZNF600 SINHCAF METTL25 CRTAM C22orf42 MIER1 ARF4 ANXA1 SDCBP TOR1AIP2 KLK13 ORC5 TMEM33 RP11-288G3.3 TXNL1 LAMTOR3 PIGF PSENEN CDC42 CAPZA2 VTA1 VN1R12P SPA17P1
ZNF649 ANAPC10 PPP1R36 NIPSNAP3A IFITM1 MPZL3 CLIC5 FOXN2 SUCLA2 SENP5 NOL8 SGMS2 ZNF146 WTAP STK17B LDHBP3 BLZF1 MRPL39 FOXP1 ZMYM5 SENP7 ZFAND6 SLC39A11 RP11-182I10.2 RBM48
SRGAP2B SET ZNF708 SMU1 ICA1 CCDC66 ZMYM6 ANKRD13C-DT PSME2P2 TCAIM ZNF880 PNRC2 TTC17 ZNF836 ZNF138 SLC35A5 DNAJA1 MOB1A SERINC5 ZNF461 CFI PSMD5 RP1-95L4.4 ZC3H14 OSCP1
ZNF780B ARSH RP11-268I9.1 RAB18 PPIL4 SUMO1 KANSL2 CENPC YIPF5 HIBCH ZNF816 MOB4 HEMK2 MAK RNF141 FNIP1 GSDMC GORAB ZNF626 LRIF1 ZNF271P EIF4E CCNC CRIPT RBM7
PDCD10 MORC3 ERVV-2 ZNF721 INIP CACUL1 ZNF140 MTPAP RNF138 SKIL ZNF350 C12orf56 NARS1 HDAC9 PPA1 EAF2 TSPAN6 GABPB1 FASTKD1 ZNG1A AIG1 S100PBP TMTC3 ZNF433 RAB5A

Transcription factor: ZNF573 (zinc finger protein 573)
